circadian rhythm
Homo sapiens, Gene Ontology annotations

Any biological process in an organism that recurs with a regularity of approximately 24 hours.

Identifier: GO:0007623
Synonyms: circadian process
Parent terms: is a rhythmic process
Child terms with annotated genes: circadian regulation of gene expression (65); circadian behavior (20); circadian temperature homeostasis (3); circadian regulation of translation (2)
Aspect: biological process
Evidence codes: IBA biological aspect of ancestor; IDA direct assay; IEA electronic annotation; IEP expression pattern; IMP mutant phenotype; ISS sequence or structural similarity; TAS traceable author statement

Genes annotated directly (21):
- AANAT (aralkylamine N-acetyltransferase): involved in, IMP PMID:12736803; IBA; IEA
- ASS1 (argininosuccinate synthase 1): involved in, IDA PMID:28985504; IEA
- BHLHE40 (basic helix-loop-helix family member e40): involved in, IDA PMID:28797635; IEA
- BMAL1 (basic helix-loop-helix ARNT like 1): involved in, TAS PMID:9616112; IBA
- BMAL2 (basic helix-loop-helix ARNT like 2): acts upstream of or within, IDA PMID:10864977
- CLOCK (clock circadian regulator): involved in, TAS PMID:10198158
- EGR3 (early growth response 3): involved in, TAS PMID:9488654
- HEBP1 (heme binding protein 1): involved in, TAS PMID:10640688
- HTR7 (5-hydroxytryptamine receptor 7): involved in, TAS PMID:8398139; IEA
- IMPDH2 (inosine monophosphate dehydrogenase 2): involved in, IDA PMID:28985504
- KLF9 (KLF transcription factor 9): involved in, IEP PMID:22711835
- MTNR1A (melatonin receptor 1A): involved in, TAS PMID:9645677
- NDUFA9 (NADH:ubiquinone oxidoreductase subunit A9): involved in, IDA PMID:28985504
- NFIL3 (nuclear factor, interleukin 3 regulated): involved in, IEA; IBA
- NR0B2 (nuclear receptor subfamily 0 group B member 2): involved in, IDA PMID:28797635
- NRIP1 (nuclear receptor interacting protein 1): involved in, IEP PMID:21628546
- PER1 (period circadian regulator 1): involved in, IEP PMID:14645221; TAS PMID:9333243; IEA
- PER2 (period circadian regulator 2): involved in, TAS PMID:9427249; IEA
- RBM4B (RNA binding motif protein 4B): involved in, ISS; IBA; IEA
- TIMELESS (timeless circadian regulator): involved in, TAS PMID:9856465; ISS; IEA
- TOP1 (DNA topoisomerase I): involved in, IEP PMID:22904072

Genes annotated directly: involved in, IBA (4):
- NFILZ (NFIL3 like basic leucine zipper)
- PROKR1 (prokineticin receptor 1)
- PROKR2 (prokineticin receptor 2)
- RBM4 (RNA binding motif protein 4)

Genes annotated directly: involved in, IEA (40):
KLF10, ID4, SCN10A, F7, PROX1, NCOA2, LGR4, IGF1, LEP, ATF5, SCN11A, NOS2, SLC6A4, MTTP, AGRP, CLDN4, ID1, JUND, NTRK2, NGF, ELOVL4, BDNF, NTRK3, BHLHE41, TNF,
NGFR, BECN1, SCN9A, THRAP3, NTRK1, NOCT, TP53, ATF4, CARTPT, RPE65, SREBF1, HDAC1, NAMPT, SIRT1, ID3

Genes annotated directly: involved in, ISS; IEA (6):
CREB1, EP300, GSK3B, ID2, NONO, SUV39H1

Genes annotated directly: involved in, ISS (5):
CRY1, CRY2, DYRK1A, METTL3, SUV39H2

Further genes annotated to more specific terms (55):
- AHR (aryl hydrocarbon receptor)
- BLOC1S6 (biogenesis of lysosomal organelles complex 1 subunit 6)
- BTBD9 (BTB domain containing 9)
- C3orf70 (chromosome 3 open reading frame 70)
- CAVIN3 (caveolae associated protein 3)
- CIART (circadian associated repressor of transcription)
- CSNK1D (casein kinase 1 delta)
- CSNK1E (casein kinase 1 epsilon)
- DRD2 (dopamine receptor D2)
- DRD3 (dopamine receptor D3)
- EGR1 (early growth response 1)
- GFPT1 (glutamine--fructose-6-phosphate transaminase 1)
- GPR157 (G protein-coupled receptor 157)
- GPR176 (G protein-coupled receptor 176)
- HCRTR2 (hypocretin receptor 2)
- HDAC2 (histone deacetylase 2)
- HDAC3 (histone deacetylase 3)
- HNRNPD (heterogeneous nuclear ribonucleoprotein D)
- HNRNPU (heterogeneous nuclear ribonucleoprotein U)
- HUWE1 (HECT, UBA and WWE domain containing E3 ubiquitin protein ligase 1)
- KCND2 (potassium voltage-gated channel subfamily D member 2)
- KDM2A (lysine demethylase 2A)
- KDM5A (lysine demethylase 5A)
- KDM8 (lysine demethylase 8 (putative))
- KMT2A (lysine methyltransferase 2A)
- MAGED1 (MAGE family member D1)
- MC3R (melanocortin 3 receptor)
- MTA1 (metastasis associated 1)
- MYBBP1A (MYB binding protein 1a)
- MYCBP2 (MYC binding protein 2)
- NCOR1 (nuclear receptor corepressor 1)
- NPAS2 (neuronal PAS domain protein 2)
- NR1D1 (nuclear receptor subfamily 1 group D member 1)
- NR1D2 (nuclear receptor subfamily 1 group D member 2)
- NUDT12 (nudix hydrolase 12)
- OGT (O-linked N-acetylglucosamine (GlcNAc) transferase)
- PASD1 (PAS domain containing repressor 1)
- PER3 (period circadian regulator 3)
- PLN (phospholamban)
- PML (PML nuclear body scaffold)
- PPARA (peroxisome proliferator activated receptor alpha)
- PPARGC1A (PPARG coactivator 1 alpha)
- PPP1CA (protein phosphatase 1 catalytic subunit alpha)
- PPP1CB (protein phosphatase 1 catalytic subunit beta)
- PPP1CC (protein phosphatase 1 catalytic subunit gamma)
- PRMT5 (protein arginine methyltransferase 5)
- PTEN (phosphatase and tensin homolog)
- RAI1 (retinoic acid induced 1)
- RELB (RELB proto-oncogene, NF-kB subunit)
- RORA (RAR related orphan receptor A)
- RORC (RAR related orphan receptor C)
- SIRT6 (sirtuin 6)
- TNFRSF11A (TNF receptor superfamily member 11a)
- USP2 (ubiquitin specific peptidase 2)
- ZFHX3 (zinc finger homeobox 3)
